Organism: Homo sapiens
Source: Rat Genome Database disease ontology annotations
Evidence codes: IEP expression pattern

Genes annotated directly (1):
- GSR (glutathione-disulfide reductase): IEP PMID:12518238

Disease: diabetic cataract
A cataract that is characterized by loss of lens transparency secondary to hyperglycemia related to diabetes mellitus.
Identifier: DOID:13328
Parent terms: is a cataract; is a Diabetes Complications
